Organism: Homo sapiens
Source: DisGeNET, all sources
Class: Pathologic Function

Score 0.3 or more (16):
- NOS3 (nitric oxide synthase 3)
- STOX1 (storkhead box 1)
- FLT1 (fms related receptor tyrosine kinase 1)
- CORIN (corin, serine peptidase)
- AGT (angiotensinogen)
- ACE (angiotensin I converting enzyme)
- SERPINE1 (serpin family E member 1)
- EDN1 (endothelin 1)
- EPHX1 (epoxide hydrolase 1)
- CP (ceruloplasmin)
- INHBA (inhibin subunit beta A)
- ANXA5 (annexin A5)
- HMOX1 (heme oxygenase 1)
- SCNN1A (sodium channel epithelial 1 subunit alpha)
- ARHGAP45 (Rho GTPase activating protein 45)
- DDAH2 (DDAH family member 2, ADMA-independent)

Score 0.1 to 0.3 (42):
ENG, LEP, PGF, ICAM1, LEPR, C3, CD40LG, COMT, CYP2J2, IDO1, ITGA4, NOTCH2, PTGS1, CCL5, TLR3, AKR1C3, PDE5A, ASB4, F5, CYP11B2, SLC25A20, CYP11B1, DHPS, FGF14, GNAS,
HBA1, HBA2, CFH, CFI, LBR, CD46, PPARG, SOS1, EED, KMT2B, TMEM94, ZMPSTE24, MYCBP2, ADGRG6, NSD1, ZNF295-AS1, HELLPAR

Score below 0.1, mostly text-mined (108):
AGTR1, ADM, IGFBP1, INHA, MTHFR, VEGFA, CSF1, IL10, IL16, MBL2, MMP9, SELP, THBD, TLR4, TNF, GCM1, ADIPOQ, PLAC1, ERVW-1, NAT2, ACTG2, ACVR2A, ADA, ADORA2B, ADRB2,
ADRB3, AGTR2, APLNR, ANGPT2, BDKRB2, BOK, CALCA, CALR, TNFRSF8, CGB3, CHRNA7, CLU, CPB2, CRH, CRP, EFNA1, ESR1, F2, FABP4, GH2, GSTP1, SERPIND1, HDC, HIF1A, HLA-G,
HP, HSD11B2, IFNG, IFNGR2, IGF1, IGF2, CCN1, IL4, IL6, IL6ST, IL15, IL18, CXCL10, LGALS1, LIPC, NOS2, CCN3, NPHS1, OLR1, ENPP1, PEE1, PON1, PRCP, HTRA1, PSG5,
PTX3, PYGM, REN, S100B, SELE, SELL, SLC1A5, TAC3, TAP1, TAP2, TDO2, TEK, TFPI, TGFB1, TIMP2, TLR2, TPBG, VCAM1, VWF, ADAM12, PROZ, APLN, SOCS3, EBAG9, ADAMTS13,
SYNPO, SERBP1, NOX1, LGALS13, NOD2, KIR3DL3, FLT1P1, CD24

Disease: Pre-Eclampsia
UMLS: C0032914
